Organism: Homo sapiens
Source: HGNC gene groups

Members (20):
- ATP5F1A (ATP synthase F1 subunit alpha)
- ATP5F1B (ATP synthase F1 subunit beta)
- ATP5F1C (ATP synthase F1 subunit gamma)
- ATP5F1D (ATP synthase F1 subunit delta)
- ATP5F1E (ATP synthase F1 subunit epsilon)
- ATP5IF1 (ATP synthase inhibitory factor subunit 1)
- ATP5MC1 (ATP synthase membrane subunit c locus 1)
- ATP5MC2 (ATP synthase membrane subunit c locus 2)
- ATP5MC3 (ATP synthase membrane subunit c locus 3)
- ATP5ME (ATP synthase membrane subunit e)
- ATP5MF (ATP synthase membrane subunit f)
- ATP5MG (ATP synthase membrane subunit g)
- ATP5MJ (ATP synthase membrane subunit j)
- ATP5MK (ATP synthase membrane subunit k)
- ATP5PB (ATP synthase peripheral stalk-membrane subunit b)
- ATP5PD (ATP synthase peripheral stalk subunit d)
- ATP5PF (ATP synthase peripheral stalk subunit F6)
- ATP5PO (ATP synthase peripheral stalk subunit OSCP)
- MT-ATP6 (mitochondrially encoded ATP synthase 6)
- MT-ATP8 (mitochondrially encoded ATP synthase 8)

Gene group: Mitochondrial complex V: ATP synthase subunits (ATP5, MT-ATP)
ATP synthase ( EC 3.6.3.14 ) is an important enzyme that provides energy for the cell to use through the synthesis of adenosine triphosphate (ATP). ATP is the most commonly used 'energy currency' of cells from most organisms. It is formed from adenosine diphosphate (ADP) and inorganic phosphate (P i), and needs energy.  The overall reaction sequence is: ADP + P = ATP, where ADP and P i are joined together by ATP synthase  Energy is often released in the form of hydrogen ions ( H+ ), moving down an electrochemical gradient, such as from the lumen into the stroma of chloroplasts or from the inter-membrane space into the matrix in mitochondria. References: PMID:32900941, PMID:33168734.
Identifier: HGNC group 644
Parent terms: subgroup of Mitochondrial respiratory chain complexes; subgroup of ATPases
